# CLOBAZAM

Organism: Homo sapiens
Source: Probes & Drugs

Targets (18):
- GABRG3 (gamma-aminobutyric acid type A receptor subunit gamma3): positive allosteric modulator; drug target
- GABRG2 (gamma-aminobutyric acid type A receptor subunit gamma2): positive allosteric modulator; drug target
- OPRK1 (opioid receptor kappa 1): biochemical pActivity 4.85
- GABRA2 (gamma-aminobutyric acid type A receptor subunit alpha2): positive allosteric modulator; drug target
- GABRB3 (gamma-aminobutyric acid type A receptor subunit beta3): positive allosteric modulator; drug target
- GABRQ (gamma-aminobutyric acid type A receptor subunit theta): positive allosteric modulator; drug target
- GABRB1 (gamma-aminobutyric acid type A receptor subunit beta1): positive allosteric modulator; drug target
- GABRD (gamma-aminobutyric acid type A receptor subunit delta): positive allosteric modulator; drug target
- GABRB2 (gamma-aminobutyric acid type A receptor subunit beta2): positive allosteric modulator; drug target
- GABRA6 (gamma-aminobutyric acid type A receptor subunit alpha6): positive allosteric modulator; drug target
- GABRG1 (gamma-aminobutyric acid type A receptor subunit gamma1): positive allosteric modulator; drug target
- GABRA3 (gamma-aminobutyric acid type A receptor subunit alpha3): positive allosteric modulator; drug target
- GABRP (gamma-aminobutyric acid type A receptor subunit pi): positive allosteric modulator; drug target
- GABRA1 (gamma-aminobutyric acid type A receptor subunit alpha1): antagonist; biochemical pActivity 6.52
- PDE4D (phosphodiesterase 4D): biochemical pActivity 5.0
- GABRA4 (gamma-aminobutyric acid type A receptor subunit alpha4): positive allosteric modulator; drug target
- GABRE (gamma-aminobutyric acid type A receptor subunit epsilon): positive allosteric modulator; drug target
- GABRA5 (gamma-aminobutyric acid type A receptor subunit alpha5): positive allosteric modulator; drug target
